POU2AF1
Homo sapiens, miEAA, miRTarBase mature

microRNAs (5):
- hsa-miR-210-3p
- hsa-miR-15b-5p
- hsa-miR-16-5p
- hsa-miR-195-5p
- hsa-miR-15a-5p
